Organism: Mus musculus
Source: MSigDB 2026.2.Mm, Mammalian Phenotype Ontology

Members (15):
- Lpo (lactoperoxidase)
- Hsd11b1 (hydroxysteroid 11-beta dehydrogenase 1)
- Osmr (oncostatin M receptor)
- Leprot (leptin receptor overlapping transcript)
- Lztfl1 (leucine zipper transcription factor-like 1)
- Terf2ip (telomeric repeat binding factor 2, interacting protein)
- Csf2 (colony stimulating factor 2 (granulocyte-macrophage))
- Samd4 (sterile alpha motif domain containing 4)
- Steap4 (STEAP family member 4)
- Lepr (leptin receptor)
- Prlh (prolactin releasing hormone)
- Insig1 (insulin induced gene 1)
- Pnliprp1 (pancreatic lipase related protein 1)
- Gucy2c (guanylate cyclase 2c)
- Pon3 (paraoxonase 3)

Set: MP_INCREASED_SUBCUTANEOUS_ADIPOSE_TISSUE_AMOUNT
increase in amount of adipose tissue beneath the skin
Exact source: MP:0010934
